# Recurrent infections

Organism: Homo sapiens
Source: DisGeNET, curated associations
Class: Finding

Associated genes (5):
- MS4A1 (membrane spanning 4-domains A1): score 0.30; GENOMICS_ENGLAND; 1 papers
- CR2 (complement C3d receptor 2): score 0.30; GENOMICS_ENGLAND; 1 papers
- IL6R (interleukin 6 receptor): score 0.30; GENOMICS_ENGLAND; 1 papers
- IL6ST (interleukin 6 cytokine family signal transducer): score 0.30; GENOMICS_ENGLAND; 1 papers
- RELB (RELB proto-oncogene, NF-kB subunit): score 0.30; GENOMICS_ENGLAND; 1 papers

UMLS: C0239998
